Kinase: NPR2 (natriuretic peptide receptor 2)
Species: Homo sapiens
Database: KEA3, PhosphoNetworks.rawKSI library
Content: substrates found on protein microarrays (PhosphoNetworks)

Substrates (294):
KHNYN, FOXN3, AGER, UBE2A, PQBP1, SNUPN, PRDX5, RUFY3, NUDT21, DNASE1L3, SART3, BMX, MDM4, PDLIM5, HNRNPK, SSX3, ANXA2, SARS1, EGFR, ARL6IP4, MAGEB1, SAFB2, ZDHHC16, UBE2N, SRRM3,
BCL3, PSMA8, ATF6, ZCCHC2, LRRFIP1, SLC4A1AP, ODC1, NRIP3, CCM2, SRXN1, MBNL3, AKT3, CCDC97, RUVBL2, PRDM10, XRCC4, KCNIP2, ZNF646, MDM2, NECAB1, UBE2B, R3HDM2, PPP1R13L, PRDX1, PIR,
ABI2, SF3B4, DDX39A, TERF1, CSRP2, GCLC, CRIP1, SUMO1, S100A11, RXRG, PSMA6, ASAP2, HAVCR2, TCEA2, POP7, FIP1L1, ZHX3, TOMM34, NELFA, ZCCHC14, SAP30BP, POLR1C, ETF1, SRSF1, NOC2L,
SNAI1, RBBP5, TFPT, TIPIN, MAGEA6, RBPMS, GTF2IRD2, ACOX1, HNRNPH3, EIF2B5, PYCR1, MAGEA9, ZMAT2, TAGLN2, SP100, PRDM9, CBFA2T2, METTL3, PPIH, IL17B, UTP18, CAT, CSRP3, RPA2, CFL2,
CRIP2, TRIM28, EIF4ENIF1, EXOSC2, CARHSP1, DGCR8, CCDC25, EXOSC3, CIRBP, EXOSC5, TSC22D4, SF3B1, NSUN3, ZHX1, CHMP3, CTTN, SMARCAL1, TRMO, WWTR1, LAS1L, PSMC3, RBM12, TRIM36, PCM1, STUB1,
TK1, FAM110A, ZNF765, YWHAH, SRA1, RNF114, RAB5C, RUNX1T1, DNAJB2, TTF2, MEF2A, RNF2, DDX42, ACTL6B, C19orf25, BAX, ZMYM3, MAGED1, KHDC4, SOX5, SRSF2, ASPSCR1, CPTP, PHAX, ACVR2B,
CCDC40, NCOA4, SSX2, GDI2, UBTD2, AK2, MEOX1, KHDRBS2, IRF3, MRPL10, SSX4, MAPK1, ZYX, KDM5C, ETV7, ZBTB18, GAS7, CKM, TPI1, LZTFL1, EEF1B2, CLASRP, MEIS2, PKNOX1, PPP2R1A,
PDK2, SETBP1, TRIM24, EIF4A2, GPBP1, NRIP2, HDAC3, RPA1, RBM17, PAXBP1, SMAD4, CSRP1, ACAP2, RBM3, RBM46, TRIP10, CBX1, MSRB3, XPA, HPCA, THOC1, ZNF207, LIG1, SND1, TCEAL6,
UBE2C, HLCS, RNASEH2C, NUP35, ASAP3, ZCCHC8, DOK1, PITX1, MITF, ETFB, UBXN1, DHX29, AVEN, SCP2, HSF4, NFIX, POLR2J, SSBP3, HHAT, MLX, UBE2V1, AFF4, BRD3, RBM22, CSDC2,
ETS1, CSDE1, PARK7, EIF4A3, PPIE, HNRNPAB, SSBP4, RBM38, ZNF280D, ZNF839, HPCAL1, ERCC6L, ARFGAP2, RAD23B, NUDT4, EXOSC1, TRIR, UROS, DRG1, URI1, TCEAL1, MAPK12, FAM110D, RAP1A, DDX50,
RECQL, ASCC1, PSPC1, GLRX2, ACO1, CIAO1, TBC1D22A, GNA12, SNRNP70, SERBP1, CENPS, GSN, MIS18BP1, SUMO4, NAP1L1, PCK2, TRIP6, HIRIP3, TRIM26, PAGE4, PFKM, TDP2, GPBP1L1, SF3A3, XRCC1,
SPACA9, TERF2IP, VHL, ZRANB2, ZNF428, GATA3, PKM, NASP, HSPA2, MPP1, HNRNPUL1, EIF4H, NUDCD3, PRMT6, DAXX, UBE2V2, CC2D1A, ALDH4A1, CHGB
